# mir-30

Organism: Rattus norvegicus
Source: miEAA, miRBase Family precursor

microRNAs (6):
- rno-mir-30a
- rno-mir-30b
- rno-mir-30c-1
- rno-mir-30c-2
- rno-mir-30d
- rno-mir-30e
